# IMIQUIMOD

Organism: Homo sapiens
Source: DSigDB
Evidence: PubChem bioassay activity

Targets (2):
- AHR (aryl hydrocarbon receptor): AhR Potency (uM) 9.43918 uM; Potency 9.4392 uM
- GMNN (geminin DNA replication inhibitor): Potency 0.5805 uM
